Organism: Mus musculus
Source: TransmiR v3, ChIP-seq

Level 1: binding at a predicted promoter (1):
- mmu-mir-6236

Transcription factor: L3mbtl3 (L3MBTL3 histone methyl-lysine binding protein)
